# GOBP_POSITIVE_REGULATION_OF_LYMPHOCYTE_MIGRATION

Organism: Homo sapiens
Source: MSigDB 2026.2.Hs, GO biological process

positive regulation of lymphocyte migration

Members (39):
- NEDD9 (neural precursor cell expressed, developmentally down-regulated 9)
- ABL2 (ABL proto-oncogene 2, non-receptor tyrosine kinase)
- ADAM17 (ADAM metallopeptidase domain 17)
- PYCARD (PYD and CARD domain containing)
- CCL5 (C-C motif chemokine ligand 5)
- ADAM10 (ADAM metallopeptidase domain 10)
- OXSR1 (oxidative stress responsive kinase 1)
- CCL21 (C-C motif chemokine ligand 21)
- TNFRSF14 (TNF receptor superfamily member 14)
- PTK2B (protein tyrosine kinase 2 beta)
- LGALS9 (galectin 9)
- WNT5A (Wnt family member 5A)
- ITGA4 (integrin subunit alpha 4)
- ADAM8 (ADAM metallopeptidase domain 8)
- TMEM102 (transmembrane protein 102)
- CCR2 (C-C motif chemokine receptor 2)
- JAM2 (junctional adhesion molecule 2)
- ASCL2 (achaete-scute family bHLH transcription factor 2)
- SPN (sialophorin)
- CCL3 (C-C motif chemokine ligand 3)
- ABL1 (ABL proto-oncogene 1, non-receptor tyrosine kinase)
- APP (amyloid beta precursor protein)
- CCL4 (C-C motif chemokine ligand 4)
- CXCL13 (C-X-C motif chemokine ligand 13)
- RHOA (ras homolog family member A)
- AIF1 (allograft inflammatory factor 1)
- CCL7 (C-C motif chemokine ligand 7)
- DOCK8 (dedicator of cytokinesis 8)
- CXCL10 (C-X-C motif chemokine ligand 10)
- ITGB3 (integrin subunit beta 3)
- S100A7 (S100 calcium binding protein A7)
- CXCL12 (C-X-C motif chemokine ligand 12)
- STK39 (serine/threonine kinase 39)
- XCL1 (X-C motif chemokine ligand 1)
- WNK1 (WNK lysine deficient protein kinase 1)
- MADCAM1 (mucosal vascular addressin cell adhesion molecule 1)
- FADD (Fas associated via death domain)
- CCL20 (C-C motif chemokine ligand 20)
- P4HB (prolyl 4-hydroxylase subunit beta)

Exact source: GO:2000403
